microRNA set: cellular response to sterol depletion
Species: Mus musculus
Database: miEAA, miRPathDB GO Biological process mature

microRNAs (4):
mmu-miR-331-5p, mmu-miR-196a-5p, mmu-miR-1839-5p, mmu-miR-196b-5p
